regulation of cardiac muscle cell contraction
Homo sapiens, Gene Ontology annotations

Any process that modulates the frequency, rate or extent of cardiac muscle cell contraction.

Identifier: GO:0086004
Parent terms: is a regulation of cardiac muscle contraction; is a regulation of actin filament-based movement
Regulates: regulates cardiac muscle cell contraction
Child terms with annotated genes: regulation of cardiac muscle cell action potential involved in regulation of contraction (8); regulation of atrial cardiac muscle cell action potential (4); regulation of ventricular cardiac muscle cell action potential (12); positive regulation of cardiac muscle cell contraction (2); negative regulation of cardiac muscle cell contraction (2)
Aspect: biological process
Evidence codes: IC inferred by curator; IDA direct assay; IEA electronic annotation; IGI genetic interaction; IMP mutant phenotype; ISS sequence or structural similarity

Genes annotated directly (10):
- ANK2 (ankyrin 2): involved in, IGI with UniProtKB:Q8C8R3 PMID:17242276
- MIR448 (microRNA 448): involved in, ISS (occurs in cardiac ventricle) PMID:33108349
- MYBPC3 (myosin binding protein C3): involved in, ISS
- PDE4B (phosphodiesterase 4B): involved in, ISS (occurs in regular ventricular cardiac myocyte)
- PDE4D (phosphodiesterase 4D): involved in, ISS (part of positive regulation of heart rate); ISS (occurs in regular ventricular cardiac myocyte); ISS PMID:21903937
- PLN (phospholamban): involved in, IC PMID:19708671; IDA PMID:26673394
- SCN5A (sodium voltage-gated channel alpha subunit 5): involved in, IMP PMID:22529811
- SRI (sorcin): involved in, IMP PMID:12754254; IMP PMID:17130302
- STC1 (stanniocalcin 1): involved in, IDA PMID:12663264
- SUMO1 (small ubiquitin like modifier 1): involved in, ISS

Genes annotated directly: involved in, IEA (5):
KCNJ2, ATP1A2, MYH7B, ADORA1, GATA4

Complexes and other annotated entities (1):
- Cardiac phospholamban complex: involved in, IDA PMID:26673394

Further genes annotated to more specific terms (23):
ADCY10 ADRB2 AKAP9 ATP2A1 ATP2A2 BIN1 CACNA1C CAMK2D CAV1 CAV3 CTNNA3 DLG1 DSC2 DSG2 DSP FGF13 GJA5 HCN4 JUP PKP2 RANGRF RYR2 TRPM4
